Organism: Danio rerio
Source: FishEnrichr library Anatomy GeneRIF Predicted zscore
Set type: genes predicted for the term from their co-expression with genes already linked to it

Genes (40):
lamb1a, sae1, frem1b, etv4, cyp26a1, akap12b, fn1a, smo, her1, vangl2, fbl, fzd7b, fgfr1a, tfap2c, cemip2, hmcn2, wnt8-2, fbn3, dlx3b, snai1a, rock2a, alcamb, wnt5b, sfrp1a, gpc4,
lama1, amotl2a, crabp2b, net1, smarca4a, dvl2, foxi1, wls, greb1, fgf3, sulf1, hes3, dusp6, dld, apela

Gene list: myocardial precursor
